Gene list: Cell leading edge
Species: Homo sapiens
Database: Enrichr library Jensen COMPARTMENTS
Set type: proteins located in a subcellular compartment
Resource: http://compartments.jensenlab.org/

Genes (343):
AAK1, ABCA7, ABI1, ABI2, ABI3, ABL1, ABLIM1, ABLIM3, ACTA1, ACTA2, ACTG2, ACTN1, ACTR3, ADGRE2, ADORA1, AIF1, AIF1L, AJUBA, AKT2, ALS2, AMOT, AMOTL1, AMPH, ANGPTL3, ANK1,
ANTXR1, ANXA2, APBB1, APBB1IP, APBB2, APC, APC2, APP, ARAP3, ARF1, ARF4, ARF6, ARFIP2, ARHGAP31, ARHGAP44, ARHGEF2, ARHGEF26, ARHGEF4, ARHGEF6, ARHGEF7, ARPC2, ARPC3, ARPIN, ASAP3, ATF4,
ATP2B1, ATP6V1B2, BAIAP2, BCAR1, BCAS3, BMX, BRK1, BSPRY, C2CD5, CARMIL1, CARMIL2, CCDC88A, CD2AP, CDC42, CDC42BPA, CDC42BPB, CDC42BPG, CDH1, CDH2, CDK5, CDK6, CDKL5, CFL1, CIB1, CLASP2,
CLIP1, CLRN1, CNTNAP2, COBL, CORO1A, CORO1B, CORO1C, CSPG4, CTNNA1, CTNNA2, CTNNA3, CTNNB1, CTNND1, CTTN, CXCR4, CYFIP1, CYTH3, DAG1, DBNL, DCTN1, DDN, DGKZ, DIAPH1, DLC1, DNM2,
DOCK8, DPP4, DPYSL3, DST, DYSF, EEF1A1, ENAH, EPB41L3, EPB41L5, EPHA2, EPS8, EPS8L1, EPS8L2, EVL, EZR, FAP, FAT1, FERMT1, FERMT2, FGD1, FGD2, FGD3, FGD4, FGD5, FGD6,
FGR, FLOT1, FLOT2, FRMD4B, FSCN1, GABARAPL1, GABRG2, GBF1, GDPD2, GNAS, GPER1, GRIA1, HAX1, HDAC6, HIP1R, HPCA, IFIT5, IGF2BP1, ILK, INPP5E, INPP5J, INPP5K, INPPL1, IQGAP1, IQGAP2,
ITGA5, ITGA8, ITGAV, ITGB1, ITGB1BP1, ITGB3, ITGB4, ITSN1, JMY, KANK1, KCNA2, KCNC1, KCNC2, KCNC3, KCNH1, KCNJ11, KDF1, KIF18A, KITLG, KLHL2, KLHL41, KSR1, LAMP5, LAYN, LCP1,
LDB1, LDB2, LMO4, MACF1, MAPK8IP3, MCC, MEFV, MKLN1, MTM1, MTMR14, MTSS1, MTSS2, MYADM, MYH10, MYH9, MYLK, MYO10, MYO1C, MYO1D, MYO1G, MYO5A, MYO6, NCKAP1, NDEL1, NEDD9,
NF2, NHERF1, NHS, NME1, NME1-NME2, NME2, NRBP1, NRG1, OPRD1, OPRM1, PACSIN1, PACSIN2, PAFAH1B1, PAK1, PALLD, PALM, PARD6A, PARVB, PDE4A, PDE9A, PDLIM7, PDPN, PDXP, PHACTR4, PHLDB2,
PIEZO1, PIK3CA, PIP5K1A, PIP5K1C, PKD2, PKN2, PLA2G4F, PLCG1, PLEK, PLEK2, PLEKHA1, PLEKHG5, PLEKHH2, PLEKHO1, PLXND1, PODXL, PPP1R9A, PRKCI, PRKCZ, PSD, PSTPIP1, PTK2, PTK2B, PTK6, PTPN13,
PTPRJ, PTPRK, PTPRM, PTPRO, PXN, RAB13, RAB22A, RAB3IP, RAB5A, RAC1, RAC2, RAC3, RAPGEF3, RAPH1, RASA1, RASGRP2, RDX, RHOA, RIGI, RINL, ROBO2, ROCK1, RPS3, RUFY3, S100A11,
S100A6, S100B, SAMSN1, SCIMP, SCRIB, SCYL3, SGCE, SH3BGRL3, SH3RF1, SH3YL1, SHISA9, SHPK, SHTN1, SLC1A2, SLC39A14, SLC39A6, SLC9A1, SLK, SNTG1, SNX1, SNX2, SNX5, SNX9, SORBS2, SPATA13,
SPRY2, SPRY4, SPTBN1, SRC, SRCIN1, SRGAP2, SSH1, SSX2IP, STMN2, STX2, STX3, STX4, SWAP70, SYNE2, TACR3, TESC, THEM4, TIAM1, TIAM2, TIRAP, TLN1, TLN2, TNFRSF12A, TPM1, TRPM7,
TRPV1, TRPV4, TSC1, TUBG1, TWF1, TWF2, UNC5A, VAMP7, VASP, VIL1, VIM, WASF1, WASF2, WASF3, WASL, WIPF1, WLS, WWC1
